microRNA set: GO0006828 manganese ion transport
Species: Mus musculus
Database: miEAA, miRWalk GO mature

microRNAs (4):
- mmu-miR-15a-5p
- mmu-miR-190a-5p
- mmu-miR-26a-5p
- mmu-miR-425-5p
